medulla tangential neuron Mt10
Drosophila melanogaster, Alliance of Genome Resources curated wild-type expression

Medulla tangential neuron that has bleb-like terminals in medulla layers M5 and M6. It is a cholinergic neuron (Varija Raghu et al., 2011).

Identifier: FBbt:00003846
Synonyms: medullary tangential neuron Mt10; Mt10
Parent terms: is a medulla tangential neuron; is a adult cholinergic neuron

Genes expressed here (1):
- ChAT (Choline acetyltransferase): (adult stage, in situ reporter) PMID:21120933
